Organism: Rattus norvegicus
Source: Gene Ontology annotations
Aspect: molecular function
Evidence codes: IBA biological aspect of ancestor; IDA direct assay; IEA electronic annotation; ISO sequence orthology; ISS sequence or structural similarity

Genes annotated directly (5):
- Gfra4 (GDNF family receptor alpha 4): enables, IDA PMID:10958791; IBA; IEA; ISO
- Gfra3 (GDNF family receptor alpha 3): enables, ISO
- Gfra1 (GDNF family receptor alpha 1): enables, IDA PMID:25242331; ISS; IEA; ISO
- Gfral (GDNF family receptor alpha like): enables, ISS; ISO
- Gfra2 (GDNF family receptor alpha 2): enables, IDA PMID:9608533; IBA; IEA; ISO

GO term: glial cell-derived neurotrophic factor receptor activity
Combining with glial cell line-derived neurotrophic factor and transmitting the signal from one side of the membrane to the other to initiate a change in cell activity.
Identifier: GO:0016167
Synonyms: GDNF receptor activity; glial cell line-derived neurotrophic factor receptor activity
Parent terms: is a cytokine receptor activity
